GOBP_CANONICAL_NF_KAPPAB_SIGNAL_TRANSDUCTION
Homo sapiens, MSigDB 2026.2.Hs, GO biological process

canonical NF-kappaB signal transduction

Exact source: GO:0007249

Members (343):
ADAM8, ADIPOQ, AJUBA, AKAP13, ALPK1, ANKRD17, ANXA4, APOL3, ARRB1, ARRB2, ATP2C1, AZI2, BCL10, BCL3, BIRC2, BIRC3, BRD4, BST2, BTK, C18orf32, CACTIN, CAMK2A, CANT1, CAPN3, CARD10,
CARD11, CARD14, CARD16, CARD19, CARD8, CARD9, CASP1, CASP10, CASP8, CAV1, CC2D1A, CCDC22, CCL19, CCL21, CCR7, CD200, CD36, CD40, CD40LG, CD74, CFLAR, CHRNA7, CHUK, CLEC4D, CLEC6A,
CLEC7A, CPNE1, CREBBP, CTH, CUL1, CX3CL1, CX3CR1, CXXC5, CYLD, DAB2IP, DDRGK1, DDX1, DDX21, DEFB124, DHX15, DHX36, DNAJA3, ECM1, ECT2, EDA, EDA2R, EDAR, EIF2AK2, EP300, ERC1,
ESR1, F2R, F2RL1, FADD, FAF1, FASLG, FBXO7, FBXW11, FKBP1A, FLNA, FLOT1, FLOT2, GAPDH, GBP7, GJA1, GOLT1B, GPHRA, GSTP1, HACD3, HMOX1, HSPA1A, HSPA1B, HSPB1, HTR2B, HUWE1,
IFIT5, IKBKB, IKBKE, IKBKG, IL1A, IL1B, IL1R1, IL1RAP, ILK, INAVA, INS, INSR, IRAK1, IRAK1BP1, IRAK2, IRAK3, IRAK4, IRF3, IRGM, ITCH, ITGB2, JMJD8, KLF4, KRAS, LAMTOR5,
LGALS1, LGALS9, LILRB4, LIMS1, LITAF, LPAR1, LRRC19, LTA, LTB, LTBR, LTF, LURAP1, LURAP1L, MALT1, MAP2K5, MAP3K13, MAP3K3, MAP3K7, MAPKBP1, MAVS, MIB2, MID2, MIER1, MIR138-1, MIR140,
MIR146A, MIR15A, MIR15B, MIR16-1, MIR195, MIR199A1, MIR21, MIR27A, MIR30C2, MIR365A, MIR497, MTDH, MUL1, MYD88, MYO18A, NAMPT, NDFIP1, NDFIP2, NEK6, NFAT5, NFKB1, NFKB2, NFKBIA, NFKBIE, NFKBIL1,
NKIRAS1, NKIRAS2, NLRC3, NLRC5, NLRP12, NLRP6, NLRX1, NOD1, NOD2, NPM1, NR1D1, NR1H4, NR2C2, NUP62, OPTN, OTUD7B, PARP1, PARP10, PBLD, PDPK1, PELI1, PELI2, PER1, PIAS4, PIDD1,
PIM2, PINK1, PLCG2, PLEKHG5, PLK2, PPM1A, PPM1B, PPM1N, PPP2CB, PPP5C, PRDX3, PRDX4, PRKCB, PRKD1, PRKN, PRL, PRMT2, PRMT2IP, PSMA6, PYCARD, PYDC1, RBCK1, RBX1, REL, RELA,
RELB, RHOA, RHOC, RHOH, RIOK3, RIPK1, RIPK2, RNF31, ROR1, RORA, S100A12, S100A13, S100A4, S100B, SBNO1, SECTM1, SHARPIN, SHISA5, SIRPA, SIRT1, SIVA1, SLC20A1, SLC35B2, SLC39A8, SLC44A2,
SLCO3A1, SNIP1, SPHK2, SPI1, SQSTM1, STAT1, STAT3, STING1, SUMO4, TAB1, TAB2, TAB3, TANK, TAX1BP1, TBK1, TERF2IP, TFG, TFRC, TGFB1, TGFBR3, TICAM1, TICAM2, TIFA, TIFAB, TIRAP,
TLE1, TLR2, TLR3, TLR4, TLR6, TLR7, TLR8, TLR9, TMC8, TMED4, TMEM101, TMEM9B, TMSB4X, TNF, TNFAIP3, TNFRSF10B, TNFRSF11A, TNFRSF19, TNFRSF1A, TNFSF10, TNFSF11, TNFSF14, TNFSF15, TNIP1, TNIP2,
TNIP3, TRADD, TRAF1, TRAF2, TRAF3, TRAF3IP2, TRAF4, TRAF5, TRAF6, TREM2, TRIM13, TRIM22, TRIM25, TRIM28, TRIM32, TRIM38, TRIM39, TRIM40, TRIM5, TRIM52, TRIM59, TRIM62, TRIM8, TSPAN6, UBD,
UBE2N, UBE2V1, UFL1, UNC5CL, USP10, USP20, VAPA, VEGFA, WLS, WNT5A, XIAP, ZC3H12A, ZC3HAV1, ZDHHC13, ZDHHC17, ZFAND6, ZMYND11, ZNF675
